regulation of oxidative stress-induced neuron intrinsic apoptotic signaling pathway
Sus scrofa, Gene Ontology annotations

Any process that modulates the frequency, rate or extent of oxidative stress-induced neuron intrinsic apoptotic signaling pathway.

Identifier: GO:1903376
Synonyms: regulation of neuron intrinsic apoptotic signaling pathway in response to oxidative stress
Parent terms: is a regulation of neuron apoptotic process; is a regulation of oxidative stress-induced intrinsic apoptotic signaling pathway
Regulates: regulates neuron intrinsic apoptotic signaling pathway in response to oxidative stress
Child terms with annotated genes: negative regulation of oxidative stress-induced neuron intrinsic apoptotic signaling pathway (9); positive regulation of oxidative stress-induced neuron intrinsic apoptotic signaling pathway (1); regulation of hydrogen peroxide-induced neuron intrinsic apoptotic signaling pathway (1)
Aspect: biological process
Evidence codes: IEA electronic annotation

Genes annotated directly (1):
- TREM2 (triggering receptor expressed on myeloid cells 2): involved in, IEA

Further genes annotated to more specific terms (10):
ATF4, CTNNB1, FBXW7, FZD1, HIF1A, IL10, NONO, PINK1, PRKN, WNT1
